Organism: Dictyostelium discoideum
Source: Gene Ontology annotations
Aspect: biological process
Evidence codes: IBA biological aspect of ancestor

Genes annotated directly (1):
- mcfO (EF-hand domain-containing protein): involved in, IBA

GO term: L-glutamate transmembrane transport
The directed movement of L-glutamate across a membrane by means of some agent such as a transporter or a pore.
Identifier: GO:0015813
Parent terms: is a L-glutamate import; is a L-alpha-amino acid transmembrane transport
